autosomal dominant intellectual developmental disorder 35
Rattus norvegicus, Alliance of Genome Resources disease annotations

An autosomal dominant intellectual developmental disorder that has material basis in an autosomal dominant mutation of the PPP2R5D gene on chromosome 6p21.1.

Identifier: DOID:0070065
Synonyms: autosomal dominant mental retardation 35; autosomal dominant non-syndromic intellectual disability 35; HJS1; Houge-Janssens syndrome 1; INTELLECTUAL DISABILITY-MACROCEPHALY-HYPOTONIA-BEHAVIORAL ABNORMALITIES SYNDROME; MRD35
Parent terms: is a autosomal dominant intellectual developmental disorder; is a Houge-Janssens Syndrome
Evidence codes: IEA electronic annotation

Associated genes (1):
- Ppp2r5d (protein phosphatase 2, regulatory subunit B', delta): implicated via orthology, IEA based on PPP2R5D (Hsa)
